Organism: Rattus norvegicus
Source: miEAA, GO Annotations indirect mature

microRNAs (14):
- rno-miR-221-5p
- rno-miR-203a-3p
- rno-miR-322-5p
- rno-miR-222-3p
- rno-miR-26b-5p
- rno-miR-15b-5p
- rno-miR-21-5p
- rno-miR-34a-5p
- rno-miR-290
- rno-miR-1-3p
- rno-miR-26a-5p
- rno-miR-16-5p
- rno-miR-31a-5p
- rno-miR-9a-3p

microRNA set: cellular response to organic substance (GO:0071310)
